Organism: Homo sapiens
Source: Rat Genome Database disease ontology annotations
Evidence codes: EXP inferred from experiment; IAGP association of genotype and phenotype

Genes annotated directly (2):
- ANKH (ANKH inorganic pyrophosphate transport regulator): IAGP PMID:12297987
- POMC (proopiomelanocortin): EXP from CTD PMID:8035395

Further genes annotated to more specific terms (1):
- ALPL (alkaline phosphatase, biomineralization associated)

Disease: chondrocalcinosis
An arthritis that has material basis in the accumulation of salt crystals located in joint.
Identifier: DOID:1156
Synonyms: Calcium Pyrophosphate Deposition Disease; Calcium Pyrophosphate Dihydrate Deposition; chondrocalcinoses; pseudogout
Parent terms: is a arthritis; is a Crystal Arthropathies
Child terms with annotated genes: Chondrocalcinosis 2 (2)
